# Human astrovirus 1 Beijing/291/2007/CHN nonstructural protein

Organism: Homo sapiens
Source: Enrichr library Virus-Host PPI P-HIPSTer 2020
Set type: human proteins that interact, or are predicted to interact, with a virus or viral protein
Resource: http://phipster.org/

Genes (26):
NR3C1, STAT1, HTRA3, HTRA4, SFN, AR, VHL, NR4A1, NPM1, STAT3, ATM, ESR1, YWHAQ, APP, GSK3B, PPARG, BRCA1, YWHAB, YWHAE, YWHAG, RARA, YWHAH, GRB2, TRIB3, YWHAZ,
SRC
